Structure: P1/2L
Species: Caenorhabditis elegans
Database: Alliance of Genome Resources curated wild-type expression
Description: Postembryonic blast cells for ventral cord motorneurons, ventral hypodermis, vulva, male preanal ganglion; ventral hypodermis in L1
Identifier: WBbt:0004420
Parent terms: is a ventral cord blast cell

Genes expressed here (1):
- pax-3 (Paired box protein 3 homolog): (embryo Ce, in situ reporter) PMID:26953187
